Organism: Homo sapiens
Source: ChEA3 tissue library, brain
Content: genes co-expressed with the factor in samples of this tissue

Co-expressed genes (300):
HOXB9, HOXB6, HOXB5, HOXA5, HOXB3, RBP1, GLRA2, TMEM132E, AC009336.19, HOXB7, CYP26B1, PLPPR3, CACNA1H, SCRT2, EEF2, HOXC4, KIF26A, HOXC5, DUSP4, LHX3, IGLON5, DPYSL3, CELF3, SBK1, DPYSL4,
GPC2, GLYCTK, TUBB2B, SKAP1, TUBB3, VANGL2, CRMP1, HOXC6, NKX1-1, MAGED4, ZMIZ1, TMEM63B, SPANXA1, SPANXA2, IFNL1, HOXA4, FGFRL1, DPYSL5, UBA1, SOD3, HOXC8, PTCH1, SKAP2, NGFR, ESX1,
PTPRS, TSHZ3, PCBP4, SERPINB5, IFNL2, EFNA2, GDF15, FLG, INA, GFRA1, EFNB3, KDM6B, CSNK1E, CD70, TGFA, HS6ST1, CELSR3, CACNG4, GRIN2D, NXPH4, UGT1A8, PAX2, CDH24, MNX1, PLXNA1,
CPA6, MLN, RNF44, IFNL3, MIDN, GNB2, RARA, P2RX3, PLAC1, HOXB4, MAZ, MARCKSL1, AC016831.6, HOXB2, TSHZ1, BAG6, RAI1, ATXN2L, WDR86, L1CAM, FSCN1, SEMA6C, TMEM132A, APC2, FADS2,
NMS, AC005102.1, TTYH3, YBX1, HOXA7, AL034550.1, HOXD3, SF3A2, TRIM28, GOLGA2P7, LHX1, HOXA3, DBN1, MYT1, RGMA, CNTFR, CDK16, ZSWIM4, FAM171A2, LA16C-60G3.6, PRMT1, MMP15, TAC1, ANOS1, AGRN,
HELZ2, EFNA3, TLCD3B, CD24, RPRM, PLXNB2, RPL28, PCDHGB6, MAGED1, NSG1, IGFBP2, NREP, ECEL1, GMIP, SMARCA4, RCOR2, TGFB2, GRAMD1A, CTD-3116E22.6, MARCHF4, KIF21B, LDB1, STRN4, ATAT1, RGMB,
MAGED4B, TRH, RPL8, PMEPA1, CXCL1, SLIT1, AKT1, MATCAP1, SULF2, CD276, LLGL1, MYOC, LYPD1, TRIM67, PBX3, SMPD3, DNAJB5, TBC1D16, STMN2, VAV2, FASN, DCHS1, RPL29, SLC5A7, HOXD9,
ASIC4, ZNF316, MAFA, RXFP3, PPP1R18, CDKN1A, CD99, ABCD1, COTL1, CHD4, SHISA5, LGALS3BP, DLGAP4, ACTG1, DDR1, H1-10, MAP6, NKAIN1, SMARCB1, CARM1, PLXNA3, NCAM1, ADAMTS7, FGF11, GDAP1L1,
CAMSAP3, AGPAT1, EBF3, WDR82, PRKCSH, SREBF2, LAPTM4B, GPR45, ALDH1A2, CCDC92B, NEO1, AKAP8L, PPDPF, IFNB1, AC015977.5, SSBP3, PBX2, KDM5C, NRP2, CCND1, TSPAN11, GPSM1, DUSP8, ISL2, GPRIN1,
MEIS3, PTMS, ISLR2, ZBTB12, FBXL19, SEMA3C, CRACD, PRRC2A, SLC6A5, NOVA2, DCAF7, BRD2, KDM4B, RALY, MACROH2A2, FIGNL2, LCE1E, MSI1, TRAF4, KLF5, ARHGAP33, MAST2, FZR1, IGSF3, TMSB10,
WDR6, WIZ, LRP5, F5, EPB41, PCGF2, FEM1AP2, RP11-525E9.1, SALL1, REPIN1, ISYNA1, FZD7, SHC2, ONECUT2, RP11-697E2.7, LA16C-349E11.1, RAC3, BACH2, RHBDL3, ONECUT1, CDKN1C, CPXM1, AFAP1, ZFAND3, PRRC2B,
VARS1, EIF4G2, FLNC, MAPKAPK2, DCAF8L2, NPTX2, HOXA6, SDC3, PHF21B, SND1, CBARP, AP2B1, B4GALNT4, JPT1, EPHB3, DOK4, VAT1, SRC, AC073465.3, HNRNPUL1, U2AF2, DCC, ZNF618, OAS3, EEF1G

Transcription factor: HOXB8 (homeobox B8)
